Kinase: INSR (insulin receptor)
Organism: Homo sapiens
Source: PTMsigDB
Category: kinase substrate sites curated by PhosphoSitePlus

Substrates and sites (14):
- CCDC88C (coiled-coil and HOOK domain protein 88C): Y2025
- PIK3R3 (phosphoinositide-3-kinase regulatory subunit 3): Y341
- IRS1 (insulin receptor substrate 1): Y989; Y896; Y1179
- ARHGAP5 (Rho GTPase activating protein 5): Y306
- PPP2CA (protein phosphatase 2 catalytic subunit alpha): Y307
- GAB1 (GRB2 associated binding protein 1): Y242; Y659; Y373; Y589; Y447; Y472; Y285; Y627
- INSR (insulin receptor): Y1173; S1302; Y1343; Y1177; Y1349; Y1178; S1336; S1348; Y999; S1314; Y1355; Y1189; Y992; Y1011; Y1361; Y1185; Y1190
- BLVRA (biliverdin reductase A): Y291; Y198; Y228
- NFKBIA (NFKB inhibitor alpha): Y42
- DOK1 (docking protein 1): Y362; Y398
- PIK3R1 (phosphoinositide-3-kinase regulatory subunit 1): Y607; Y368; Y580
- PHB1 (prohibitin 1): Y114
- PTPN6 (protein tyrosine phosphatase non-receptor type 6): Y536
- PTEN (phosphatase and tensin homolog): Y174; Y27
